GO term: amino sugar metabolic process
Species: Dictyostelium discoideum
Database: Gene Ontology annotations
Description: The chemical reactions and pathways involving any amino sugar, sugars containing an amino group in place of a hydroxyl group.
Identifier: GO:0006040
Synonyms: amino sugar metabolism; aminosaccharide metabolic process; aminosaccharide metabolism
Parent terms: is a carbohydrate derivative metabolic process
Child terms with annotated genes: D-glucosamine metabolic process (1); N-acetylglucosamine metabolic process (7); UDP-N-acetylglucosamine metabolic process (6); N-acetylneuraminate metabolic process (1); amino sugar catabolic process (1); amino sugar biosynthetic process (6)
Aspect: biological process
Evidence codes: IEA electronic annotation

Genes annotated directly (1):
- DDB_G0285145 (hypothetical protein): involved in, IEA

Further genes annotated to more specific terms (12):
- nagB1 (PIG-L family protein)
- DDB_G0281789 (hypothetical protein)
- gnt6 (hypothetical protein)
- gna1 (glucosamine 6-phosphate N-acetyltransferase)
- DDB_G0289045 (hypothetical protein)
- gnt5 (hypothetical protein)
- DDB_G0288981 (hypothetical protein)
- DDB_G0286603 (glucosamine-fructose-6-phosphate aminotransferase)
- gnpda1 (glucosamine-6-phosphate deaminase)
- gnt8 (hypothetical protein)
- uap1 (UDP-N-acetylgalactosamine pyrophosphorylase)
- gnt7 (hypothetical protein)
